# PMC6854009 F5

Organism: Homo sapiens
Source: Enrichr library PFOCR Pathways 2023
Set type: genes read from a pathway figure of a published paper
Resource: https://pfocr.wikipathways.org/

Genes (9):
CNTF, TNF, CYLD, BCR, NGF, EDAR, DAO, ELL, EGF

Study: PMC6854009
